# Ectromelia virus ERPV interferon resistance and PKR inhibitor

Organism: Homo sapiens
Source: Enrichr library Virus-Host PPI P-HIPSTer 2020
Set type: human proteins that interact, or are predicted to interact, with a virus or viral protein
Resource: http://phipster.org/

Genes (65):
- A1CF (APOBEC1 complementation factor)
- ADAR (adenosine deaminase RNA specific)
- APP (amyloid beta precursor protein)
- ATM (ATM serine/threonine kinase)
- BAG3 (BAG cochaperone 3)
- BRCA1 (BRCA1 DNA repair associated)
- CD8A (CD8 subunit alpha)
- CDK2 (cyclin dependent kinase 2)
- CHMP3 (charged multivesicular body protein 3)
- CSNK2A1 (casein kinase 2 alpha 1)
- CUL1 (cullin 1)
- CUL3 (cullin 3)
- EGFR (epidermal growth factor receptor)
- ELAVL1 (ELAV like RNA binding protein 1)
- EP300 (EP300 lysine acetyltransferase)
- EZR (ezrin)
- FN1 (fibronectin 1)
- GRB2 (growth factor receptor bound protein 2)
- H2AC1 (H2A clustered histone 1)
- H2AC11 (H2A clustered histone 11)
- H2AC12 (H2A clustered histone 12)
- H2AC14 (H2A clustered histone 14)
- H2AC18 (H2A clustered histone 18)
- H2AC20 (H2A clustered histone 20)
- H2AC21 (H2A clustered histone 21)
- H2AC25 (H2A clustered histone 25)
- H2AC4 (H2A clustered histone 4)
- H2AC6 (H2A clustered histone 6)
- H2AC7 (H2A clustered histone 7)
- H2AJ (H2A.J histone)
- H2AX (H2A.X variant histone)
- H2AZ1 (H2A.Z variant histone 1)
- H2AZ2 (H2A.Z variant histone 2)
- HSPA4 (heat shock protein family A (Hsp70) member 4)
- HSPA5 (heat shock protein family A (Hsp70) member 5)
- HSPA8 (heat shock protein family A (Hsp70) member 8)
- ILF3 (interleukin enhancer binding factor 3)
- MACROH2A1 (macroH2A.1 histone)
- MRPL44 (mitochondrial ribosomal protein L44)
- MSN (moesin)
- MYC (MYC proto-oncogene, bHLH transcription factor)
- NPM1 (nucleophosmin 1)
- NUMA1 (nuclear mitotic apparatus protein 1)
- PRKRA (protein activator of interferon induced protein kinase EIF2AK2)
- PSMD1 (proteasome 26S subunit, non-ATPase 1)
- PSMD4 (proteasome 26S subunit ubiquitin receptor, non-ATPase 4)
- RAD23B (RAD23 nucleotide excision repair protein B)
- RNPS1 (RNA binding protein with serine rich domain 1)
- SQSTM1 (sequestosome 1)
- SRC (SRC proto-oncogene, non-receptor tyrosine kinase)
- SRPK2 (SRSF protein kinase 2)
- STAT1 (signal transducer and activator of transcription 1)
- STAT3 (signal transducer and activator of transcription 3)
- STAU1 (staufen double-stranded RNA binding protein 1)
- STAU2 (staufen double-stranded RNA binding protein 2)
- SUMO1 (small ubiquitin like modifier 1)
- SUMO2 (small ubiquitin like modifier 2)
- TARS1 (threonyl-tRNA synthetase 1)
- TP53 (tumor protein p53)
- TRAF6 (TNF receptor associated factor 6)
- UBC (ubiquitin C)
- UBD (ubiquitin like modifier D)
- VCAM1 (vascular cell adhesion molecule 1)
- VCPIP1 (valosin containing protein interacting protein 1)
- YWHAE (tyrosine 3-monooxygenase/tryptophan 5-monooxygenase activation protein epsilon)
